Relations of Homo sapiens EDEM2 in MSigDB transcription factor motif sets, through Pathway Commons

EDEM2 has its expression controlled by GABPA; GABPB2; KAT2B; NRF1; STAT5A; STAT5B.